Organism: Caenorhabditis elegans
Source: Alliance of Genome Resources disease annotations
Evidence codes: IEA electronic annotation

Associated genes (25):
- lin-22 (Helix-loop-helix protein lin-22): implicated via orthology, IEA based on dpn (Dme)
- T24D5.4 (non-specific serine/threonine protein kinase): implicated via orthology, IEA based on wts (Dme)
- ags-3 (Activator of G protein signaling;TPR_REGION domain-containing protein;Tetratricopeptide repeat protein 28): implicated via orthology, IEA based on pins (Dme)
- trt-1 (Telomerase reverse transcriptase): implicated via orthology, IEA based on TERT (Hsa)
- coh-1 (Rad21/Rec8-like protein C-terminal eukaryotic domain-containing protein;Rad21_Rec8 domain-containing protein): implicated via orthology, IEA based on rad21a (Dre)
- glp-1 (glp-1/Notch intracellular domain): implicated via orthology, IEA based on N (Dme)
- scc-1 (Sister chromatid cohesion protein 1): implicated via orthology, IEA based on rad21a (Dre)
- vps-35 (Vacuolar protein sorting-associated protein 35): implicated via orthology, IEA based on Vps35 (Dme)
- top-2 (DNA topoisomerase 2 top-2): marker via orthology, IEA based on TOP2A (Hsa)
- vps-26 (Vacuolar protein sorting-associated protein 26): implicated via orthology, IEA based on Vps26 (Dme)
- wts-1 (Serine/threonine-protein kinase WARTS homolog): implicated via orthology, IEA based on wts (Dme)
- egl-46 (Transcription factor egl-46): implicated via orthology, IEA based on nerfin-1 (Dme)
- air-1 (Aurora kinase): implicated via orthology, IEA based on aurA (Dme)
- dlg-1 (Disks large homolog 1): implicated via orthology, IEA based on dlg1 (Dme)
- cdh-8 (Cadherin domain-containing protein): marker via orthology, IEA based on PCDH1 (Hsa)
- nhr-67 (Nuclear hormone receptor family member nhr-67): implicated via orthology, IEA based on tll (Dme)
- lin-12 (lin-12/Notch intracellular domain): implicated via orthology, IEA based on N (Dme)
- cdk-5 (Cyclin-dependent-like kinase 5): implicated via orthology, IEA based on CDK5 (Hsa)
- lgl-1 (Lethal giant larvae homologue 2 domain-containing protein): implicated via orthology, IEA based on l(2)gl (Dme)
- hrpl-1 (RRM domain-containing protein): marker via orthology, IEA based on HNRNPL (Hsa)
- let-60 (Ras protein let-60): implicated via orthology, IEA based on Ras85D (Dme)
- num-1 (Numb-related protein 1;PID domain-containing protein): implicated via orthology, IEA based on numb (Dme)
- let-413 (PDZ domain-containing protein;Protein Scribble homolog let-413): implicated via orthology, IEA based on scrib (Dme)
- pros-1 (Homeobox protein prospero homolog 1): implicated via orthology, IEA based on pros (Dme)
- ncl-1 (B box-type domain-containing protein;B-box type zinc finger protein ncl-1;RING-type E3 ubiquitin transferase): implicated via orthology, IEA based on brat (Dme)

Further genes annotated to more specific terms (267):
aap-1 aat-1 aat-2 aat-3 age-1 agt-1 aipr-1 akt-1 akt-2 amx-1 apr-1 arr-1 arx-1 aspm-1 atg-7 bec-1 ben-1 bir-1 bir-2 C05C9.1 C06E8.5 C27A7.3 C54G4.4 C55C3.1 cav-1
cdk-4 cec-1 ced-3 ced-9 ceh-17 ceh-30 ceh-31 chaf-1 chaf-2 chil-11 chil-13 chil-15 chil-17 chil-18 chil-2 chil-23 chil-24 chil-8 chk-2 chkr-2 cht-1 cki-1 cki-2 ckk-1 cpb-3
cpr-1 cpr-2 cpr-3 cpr-4 cpr-5 cpr-6 cpr-8 cpr-9 cyd-1 cyp-23A1 cyp-33A1 cyp-33B1 cyp-33C1 cyp-33C11 cyp-33C12 cyp-33C2 cyp-33C3 cyp-33C4 cyp-33C5 cyp-33C6 cyp-33C7 cyp-33C8 cyp-33C9 cyp-33D1 cyp-33D3
cyp-33E1 cyp-33E2 cyp-34A1 cyp-34A10 cyp-34A2 cyp-34A5 cyp-34A6 cyp-34A7 cyp-34A8 cyp-34A9 cyp-35A1 cyp-35A2 cyp-35A3 cyp-35A4 cyp-35A5 cyp-35B1 cyp-35B2 cyp-35B3 cyp-35C1 cyp-35D1 cyp-36A1 dach-1 daf-18 daf-2 daf-41
dat-1 dbl-1 ddr-2 del-1 del-4 dep-1 eef-2 efl-1 egl-13 egl-15 egl-21 egl-36 elpc-1 enpp-1 ensh-1 ercc-1 F01G10.10 F11E6.8 F32H5.1 F46A8.3 F49F1.11 F56A4.3 F56A4.4 F59F5.3 frh-1
fubl-1 fubl-2 fubl-3 fubl-4 gfl-1 gldi-7 gpd-1 gpd-2 gpd-3 gpd-4 grk-2 gsa-1 gst-1 gst-10 gst-23 gst-25 gst-41 hda-2 hif-1 his-71 his-72 hmg-1.2 hmp-2 hsp-3 hsp-4
idh-1 idh-2 jmjd-2 K03B8.6 kqt-3 lad-2 laf-1 lat-1 lbp-5 lbp-6 lbp-7 lbp-8 lec-7 lec-8 let-23 let-363 let-526 lgg-2 lig-4 lin-28 lin-45 mec-10 mec-4 mec-7 mek-2
mes-2 met-1 met-2 metr-1 mpk-1 mre-11 mtp-18 ncam-1 ndk-1 ndrr-1 ndrr-2 ned-8 nex-3 npr-8 ntr-1 ntr-2 pcm-1 pcn-1 pgp-1 pgp-12 pgp-14 pgp-2 pgp-3 pgp-4 pgp-5
pgp-6 pgp-7 pgp-8 pgp-9 pha-4 pkc-2 pkc-3 plr-1 pole-1 prmt-5 ptc-1 ptc-3 pvf-1 qns-1 rbr-2 rme-2 rpl-35A rpl-5 rtel-1 scd-2 sdha-1 sdha-2 sek-1 shc-1 shw-1
shw-3 sma-4 snfc-5 snr-6 sphk-1 spr-2 srp-2 srp-6 srp-7 srp-8 sta-1 swsn-9 T19C3.5 tbb-1 tbb-2 tbb-4 tes-1 toe-1 tra-1 unc-104 unc-43 unc-57 unc-8 usp-3 usp-33
usp-50 vbh-1 ver-1 ver-3 ver-4 W07B8.4 wdr-62 xnp-1 xpd-1 xpg-1 Y110A7A.9 Y45G12C.3 zig-4 zmp-5 zmp-6 ztf-14 zyg-8

Disease: brain cancer
A central nervous system cancer that is characterized by the growth of abnormal cells in the tissues of the brain.
Identifier: DOID:1319
Synonyms: brain cancers; brain neoplasm, adult; cancer of brain; malignant brain tumour; malignant primary brain neoplasm; malignant primary brain tumor
Parent terms: is a central nervous system cancer; is a Brain Neoplasms
Child terms with annotated genes: brain glioma (18); supratentorial cancer (159); atypical teratoid rhabdoid tumor (1); high grade glioma (249); germinoma (15); infratentorial cancer (12)
